# NPAS4 (neuronal PAS domain protein 4)

Organism: Homo sapiens
Source: ChEA3 tissue library, prostate
Content: genes co-expressed with the factor in samples of this tissue

Co-expressed genes (300):
TASL, RP1-102E24.1, ANKK1, EIF1AXP2, CH507-42P11.1, MTND6P2, ZNF736P8Y, RP11-1094M14.7, AC097533.1, RP11-385M4.3, RPL21P12, RSL24D1P1, KRT18P64, TUBBP2, IL6STP1, RP11-20I23.3, RHOQP2, FTH1P21, CD300LF, SPDYE22P, DUXA, TBC1D27P, RPL7AP14, PNRC2P1, RP11-1217F2.9,
RPL37P2, PAICSP4, RP11-302B13.5, U91328.2, KRT18P62, RETN, TPMTP1, AQP4, AC115617.2, FSD2, AL590762.11, FTLP3, NPM1P14, SLC25A52, SALL4P7, ERLN, SERBP1P1, MTND4LP30, SLC51B, PRSS55, CELP, RP11-1099M24.7, ABC13-47656900H15.1, HINT3, GPR12,
NEK8, FCGR2A, AC037459.4, C10orf62, CTC-441N14.4, LGALS2, RP11-403B2.3, ZNF75BP, RIPK3, RP5-875O13.7, C11orf21, IGHEP2, CH17-125A10.1, ITGB1BP2, CHMP4BP1, ELL2P1, ABHD13, RP11-638I8.1, NOX4, ZNF99, AC010522.1, RAD51L3-RFFL, AC091493.1, RP11-473P24.2, HLA-DOB,
RP11-524L6.2, RPL3P7, HBZ, RP11-157G21.2, KRT89P, RP11-249L21.4, LILRB2, FCER2, CCNL1, RP11-231C18.3, RP11-570P14.1, HES7, CEP170P1, CPA1, RP13-39P12.2, RP11-514O12.4, AC009065.1, AC007875.2, NDUFS7, RHBDL3, SLC5A10, CCDC134, MED28P7, AC006449.1, AC006449.2,
CTC1, CSKMT, HSD11B1, SALL3, RP11-266I3.1, RERG, RP1-317E23.6, SLC38A6, TRO, SKIDA1, GOLGA6L1, RBMX, FKBP1C, KY, RPL29P25, RP11-701H24.9, EEF1A1P14, PHKA1P1, WBP1L, CTD-2192J16.24, RLIMP1, SCAND3, TMEM107, ZAN, MIGA1,
RP11-345J4.3, ZNF75A, NPM1P34, MGAT3, MYO1A, ZNF853, CYP2D7, TBX6, AP000866.1, RP11-288C17.1, SLC7A5P2, BLTP3A, CCR10, TBXA2R, AC009487.6, POM121B, CCDC62, RSPH4A, ITGB7, CHRNB4, RABGGTB, CTD-3092A11.1, ENO1P4, MRC1, RPL7P9,
SERINC4, MAGED4, VDAC1P10, ZNF517, CLDN9, AC007969.5, RP11-235E17.2, ENSAP2, KDM2B, SLC25A41, UBE4B, MTMR7, AL161905.1, ZNF69, CYP4F22, TAF1D, GOLGA6L17P, RP11-34P1.1, RP11-925D8.3, IL4I1, PRIMA1, SNHG32, ITGA2B, RP11-444E17.6, FERMT3,
CLIC4P1, PRELID3A, UST, UBE2V1P2, RP11-805L22.2, SETDB2, SPON1, SH3BGR, TCP11L1, RP11-438J1.1, AC009302.2, RSPH1, AP5B1, UBAP2, RGSL1, FCGBP, NOP58, ACCS, KLF15, DAND5, CFAP43, LRRN4CL, CTD-3088G3.8, NOP56, SHLD2P3,
PTPRU, ARHGEF37, TMC5, NPY6RP, IGSF9B, RPS6P20, APBB1IP, WAS, FOXO3B, SPATA21, SLC22A11, JAML, RP11-1223D19.2, MEDAG, PDC, AMBRA1, PMS2P10, ZNF696, EXD1, RGN, GRAMD2A, CTF1, ENO1P1, ZGPAT, CNGB1,
C16orf89, TEF, CH507-9B2.1, PTPRJ, XKR7, CTC-281F24.5, RUNDC3A, MNT, OVCH2, NACAD, SSR4P1, EXOSC1, AKAP7, C14orf132, NID2, GPR37L1, RP11-347C12.3, FBN1, TPSB2, FAM168A, GPR132, SNHG33, ADAMTS7P4, OR51L1, LRRC56,
IL34, GAS7, LILRB3, OR51F5P, EIF5AP2, RP11-15H20.8, GPR173, EFCAB5, OR7M1P, RP11-791G16.2, TBC1D2B, BANF1P3, SPATC1L, GNPTAB, NDUFA3P2, CLEC4E, PGM2L1, RP11-484D2.3, RP11-205A8.3, HEATR4, ZNF597, ELOBP4, EIF4A1P11, RP11-167P22.4, OR51B8P,
OR51P1P, RP11-562I5.1, SDCBPP1, CYP17A1, PDE1B, RP11-399K21.5, NICN1, ANKRD30B, ZNF740, TENM4, PRDM11, SPATA46, SPA17P1, RP11-864I4.1, OR51F2, ZNF486, RP4-640E24.1, RP11-691F15.1, CUBNP3, ART5, P2RX7, RP11-568G11.5, IQCK, OR51A2, KRT8P49
